Organism: Homo sapiens
Source: Harmonizome dataset DISEASES Text-mining Gene-Disease Association Evidence Scores
Set type: disease
Association: gene-disease associations from automated text-mining of biomedical literature
Measurement: association by text-mining

Genes (7):
IKBKG, CNBP, EMD, COL7A1, COL17A1, KRT14, LMNA

Gene set: bloch-sulzberger syndrome
OMIM mapping confirmed by DO. [SN]. (Human Disease Ontology, DOID_12305)
